# selective IgG deficiency disease

Organism: Homo sapiens
Source: Alliance of Genome Resources disease annotations
Evidence codes: IEP expression pattern

A dysgammaglobulinemia that is characterized by isolated deficiency of an IgG subclass, normal total IgG levels, and subsequent increased susceptibility to recurrent infections, atopic disease, and autoimmune conditions.

Associated genes (1):
- IFNG (interferon gamma): marker, IEP PMID:9042436

Identifier: DOID:14176
Synonyms: IgG Deficiencies; IgG Deficiency; immunoglobin G subclass deficiency; selective deficiency of IgG; selective IgG Immunodeficiency; selective immunoglobulin G deficiency
Parent terms: is a dysgammaglobulinemia
